Organism: Macaca mulatta
Source: Gene Ontology annotations
Aspect: molecular function
Evidence codes: IEA electronic annotation

Genes annotated directly: enables, IEA (10):
BCL10 CARD11 CARD14 CARD18 CARD9 CASP4 MAVS NOD1 NOD2 RIPK2

GO term: CARD domain binding
Binding to a CARD (N-terminal caspase recruitment) domain, a protein-protein interaction domain that belongs to the death domain-fold superfamily. These protein molecule families are similar in structure with each consisting of six or seven anti-parallel alpha-helices that form highly specific homophilic interactions between signaling partners. CARD exists in the N-terminal prodomains of several caspases and in apoptosis-regulatory proteins and mediates the assembly of CARD-containing proteins that participate in activation or suppression of CARD carrying members of the caspase family.
Identifier: GO:0050700
Parent terms: is a protein domain specific binding
